Organism: Homo sapiens
Source: MSigDB 2026.2.Hs, Human Phenotype Ontology

Members (15):
IKBKG, PIK3R1, CARD11, RFXANK, TPP2, DMRT2, MCM10, CD28, LAT, REL, RAG1, MAGT1, DEF6, IL2RB, PIK3CD

Set: HP_UNUSUAL_CYTOMEGALOVIRUS_INFECTION
Unusual cytomegalovirus infection. Increased susceptibility to cytomegalovirus (CMV) infections as manifested by severe, invasive, persistent, or disseminated CMV infection. []
Exact source: HP:5210146
